# scaRNA localization to Cajal body

Organism: Macaca mulatta
Source: Gene Ontology annotations
Aspect: biological process
Evidence codes: IEA electronic annotation

A process in which a small Cajal body-specific RNA is transported to, or maintained in, a Cajal body.

Genes annotated directly (1):
- WRAP53 (WD repeat containing antisense to TP53): involved in, IEA

Identifier: GO:0090666
Parent terms: is a RNA localization to Cajal body
